Organism: Bos taurus
Source: Gene Ontology annotations
Aspect: molecular function
Evidence codes: IEA electronic annotation; ISS sequence or structural similarity

Genes annotated directly (2):
- DCP1A (decapping mRNA 1A): enables, IEA
- DCP2 (decapping mRNA 2): enables, IEA

Genes annotated directly: enables, IEA; ISS (4):
NUDT16 NUDT17 DCP1B NUDT3

GO term: 5'-(N(7)-methylguanosine 5'-triphospho)-[mRNA] hydrolase activity
Catalysis of the reaction: a 5'-end (N7-methyl 5'-triphosphoguanosine)-ribonucleoside in mRNA + H2O = a 5'-end phospho-ribonucleoside in mRNA + N7-methyl-GDP + H+.
Identifier: GO:0140933
Synonyms: m(7)GpppN-mRNA hydrolase activity
Parent terms: is a pyrophosphatase activity
